# ror1

Organism: Homo sapiens
Source: Harmonizome dataset GeneRIF Biological Term Annotations
Set type: biological term
Association: gene-biological term associations from literature-supported statements describing functions of genes
Measurement: association by literature curation

receptor tyrosine kinase-like orphan receptor 1. This gene encodes a receptor tyrosine kinase-like orphan receptor that modulates neurite growth in the central nervous system. The encoded protein is a glycosylated type I membrane protein that belongs to the ROR subfamily of cell surface receptors. It is a pseudokinase that lacks catalytic activity and may interact with the non-canonical Wnt signalling pathway. This gene is highly expressed during early embryonic development but expressed at very low levels in adult tissues. Increased expression of this gene is associated with B-cell chronic lymphocytic leukaemia. Alternative splicing results in multiple transcript variants encoding different isoforms. [provided by RefSeq, Jun 2012] (NCBI Entrez Gene Database, 4919)

Genes (7):
- FZD2 (frizzled class receptor 2)
- NKX2-1 (NK2 homeobox 1)
- ROR1 (ROR family WNT receptor 1)
- ROR2 (ROR family WNT receptor 2)
- STAT3 (signal transducer and activator of transcription 3)
- WNT5A (Wnt family member 5A)
- WT1 (WT1 transcription factor)
